Organism: Drosophila melanogaster
Source: FlyEnrichr library GO Biological Process GeneRIF Predicted zscore
Set type: genes predicted for the term from their co-expression with genes already linked to it

Genes (34):
- HDAC1 (Histone deacetylase 1)
- XNP (XNP)
- rept (reptin)
- smo (smoothened)
- Uba2 (Ubiquitin-like activating enzyme 2)
- Ced-12 (Ced-12)
- wls (wntless)
- Psn (Presenilin)
- Catsup (Catecholamines up)
- hay (haywire)
- Cep135 (Centrosomal protein 135kDa)
- Chro (Chromator)
- Su(var)3-9 (Suppressor of variegation 3-9)
- BubR1 (Bub1-related kinase)
- asl (asterless)
- Cyfip (Cytoplasmic FMR1 interacting protein)
- Cul1 (Cullin 1)
- thoc5 (thoc5)
- CSN3 (COP9 signalosome subunit 3)
- fu (fused)
- Caf1-55 (Chromatin assembly factor 1, p55 subunit)
- mof (males absent on the first)
- egg (eggless)
- Prp19 (Pre-RNA processing factor 19)
- gammaTub23C (gamma-Tubulin at 23C)
- Nct (Nicastrin)
- pea (peanuts)
- mio (missing oocyte)
- Cbp80 (cap binding protein 80)
- Drice (Death related ICE-like caspase)
- Gcn5 (Gcn5 acetyltransferase)
- FLASH (FLICE-associated huge protein)
- hpo (hippo)
- Cpsf100 (Cleavage and polyadenylation specificity factor 100)

Set: TOR signaling (GO:0031929)
